Organism: Homo sapiens
Source: Rat Genome Database disease ontology annotations
Evidence codes: IAGP association of genotype and phenotype

Genes annotated directly (1):
- MDH1 (malate dehydrogenase 1): IAGP from OMIM

Disease: developmental and epileptic encephalopathy 88
A developmental and epileptic encephalopathy that has material basis in homozygous or compound heterozygous mutation in the MDH1 gene on chromosome 2p15.
Identifier: DOID:0112222
Synonyms: DEE88; early infantile epileptic encephalopathy 88; EIEE88
Parent terms: is a early infantile epileptic encephalopathy; is a autosomal recessive disease; is a developmental and epileptic encephalopathy
